Organism: Homo sapiens
Source: ChEA3 tissue library, upper GI
Content: genes co-expressed with the factor in samples of this tissue

Co-expressed genes (300):
UBTD1, YBX2, CDH3, EGFR, VAX2, HOXD11, HMX1, NEK2P4, PAX7, SSTR5, SPINDOC, SLC9A3P2, PSPHP1, SCD, TLX1, GJA3, RP11-146E13.5, RP5-961K14.1, C1QL4, FOXM1, RP11-5P18.10, PPIAP9, ABHD17AP4, DUSP5P1, RP11-989E6.13,
PCDHB8, AL021546.6, CCT5, ALX4, XRCC6P2, SLC25A5P5, HOXD12, COL17A1, PFN1, TEX19, ALG1L6P, RP11-262H14.5, ULBP3, GEMIN8P4, TSSK6, POTEF, ANXA2P1, KRT9, INHA, TIGD3, YWHAZP2, RPN2, CRYBB2, LHX3, RP11-540B6.2,
IQCJ-SCHIP1, MYBL2, MTX1LP, SSU72L5, GOT2, YBX1P2, HOXC13, AC018641.7, KRT8P14, CDC25B, CHCHD2P8, HOXD13, SH2D2A, PKM, HSPE1P3, SSU72L2, SRP9P1, FAM53A, RP11-571M6.15, SUMF2, MYOF, PDLIM1, RP11-61N20.3, KLK14, RP11-500M8.7,
RP3-323B6.1, HOXC10, UTP4, DEFB126, YBX1, FIBCD1, ISG15, AC060834.2, CCT6A, RP11-603B24.2, VOPP1, EIF5A, EEF1A1P16, GAPDHP38, PADI3, HNRNPA3P12, FSCN1, KRT74, VSTM5, KRT18P28, HNRNPA1P26, HMGA1P8, RP11-244F12.1, HOXC9, EIF4H,
EMX1, PDIA3, CCT5P2, RANP1, AJUBA, RANGAP1, HOXD9, KRT8P13, ST13P5, ESPNL, RP4-641G12.4, NECAB2, RP11-344P13.3, CHCHD2, AC078899.1, POLD2P1, HTR6, HSPD1, XRCC6, YWHAG, ARTN, GTF2IP5, FAM201B, ANKRD63, GAPDHP65,
WNT7B, SAPCD2, BNIP3P11, CTC-308K20.3, UBQLN4P1, PXN, AHCY, WNT3A, EN1, KCNJ5-AS1, UNC13D, SCDP1, SURF4, HDGF, NKX1-2, SUPT16H, TPX2, RP11-216L13.21, FSIP1, ACTBP1, UCN2, HNRNPA3P10, KHSRP, GAPDHP69, TPM3,
MATN3, VAV2, KLK6, PLK1, MCM7, MSN, PRPS1P2, FERMT1, CTD-2033A16.2, TSSK5P, TVP23C-CDRT4, PCSK4, APEH, H2BW1, OXCT2, OR7C2, SLC7A5, KRT8P8, SNRPFP1, LMNB1, CCDC187, NUTM2F, PRNP, LPCAT1, EEF1A2,
ZNF572, FASN, RP11-630I5.1, ITGA6, CYP24A1, FKBP1A, KPNA2, BST2, IRAK1, TAS2R38, PSME2P2, RPSAP76, YWHAZP4, GARS1, HNRNPA1P8, SOX15, G6PD, SPANXA1, SPANXA2, HSPE1-MOB4, CCT3, XRCC6P5, SLC3A2, RPL7AP58, SPANXC,
IRX2-DT, ITIH6, GAPDH, ACTL8, CHCHD2P2, RP11-390G14.1, ANLN, RP11-447H19.1, KCNH4, CAV1, PSPH, KRT8P48, GART, LY6E, GOLGA8K, GAPDHP58, TPD52L2, OAS3, NUP210, RHEBL1, AC090945.1, EIF5AP4, EIF4A1P7, CEP55, MTSS2,
RANP6, RPL9P29, ITGB4, MMP14, B4GALT5, RPL8, ALPP, HK2P1, RP11-274B21.4, NRG1, LDHA, KRT8P32, SETP14, TAGLN2, TPI1P2, DARS2, RP11-550F7.1, PKDREJ, CSE1L, ARF3, ANXA2P3, PSAT1, ACTG1P15, NSUN2, ELF4,
SHMT2, POTEKP, ALYREF, ST13P4, HNRNPA1P59, CAPN1, KRT8P18, NCAPD2, HSPD1P5, MDFI, RP11-565P22.6, TIMCCP1, VSX2, CYP2F2P, ACTG1P24, POM121, OLR1, AC097711.1, PRRC2B, LGALS3BP, PCNPP1, EIF4A1P10, SLC39A1, MT-CO1, OAT,
TEAD4, ZNF488, APOBEC3B, SPANXD, CTB-52I2.4, RP11-815J4.7, IFNL1, SAR1AP1, AC005336.4, GABRD, SLC25A5, HMGA1P1, NOLC1, CTD-3074O7.11, RP11-343C2.11, RP11-458F8.1, RPS15AP1, SCRN1, SF3B3, LAPTM4B, RP11-293I14.2, NUP188, RPL4P1, PPP1R26, PKMP5

Transcription factor: GATA3 (GATA binding protein 3)
